Relations of Homo sapiens SPIRE1 in curated interaction databases, through Pathway Commons

SPIRE1 interacts with ACTA1 (IntAct) [PMID 24586110]; ACTB (BioGRID) [PMID 33961781, 35271311]; ACTC1 (BioGRID) [PMID 30890647]; ACTG1 (BioGRID) [PMID 35271311]; ATP1A3 (IntAct) [PMID 32814053]; BBS4 (IntAct/BioGRID) [PMID 32296183]; BCAR1 (IntAct) [PMID 28007913]; BCL7A (IntAct/BioGRID) [PMID 28514442, 33961781]; BCL7C (IntAct/BioGRID) [PMID 28514442, 33961781]; CBY1 (IntAct/BioGRID) [PMID 27173435]; CIT (BioGRID) [PMID 31586073]; DDX3X (IntAct) [PMID 22810585]; ESR1 (IntAct/BioGRID) [PMID 31527615]; ESR2 (BioGRID) [PMID 29509190]; FBXW11 (BioGRID) [PMID 25515538]; HNRNPL (BioGRID) [PMID 28611215]; MTCH2 (BioGRID) [PMID 32877691]; NPHP4 (IntAct) [PMID 26644512]; PECAM1 (IntAct) [PMID 32814053]; PLD1 (IntAct) [PMID 32814053]; PLEKHA4 (BioGRID) [PMID 31091453]; SFN (IntAct/BioGRID) [PMID 15778465]; TMOD3 (IntAct/BioGRID) [PMID 28514442, 33961781]; TOP3B (BioGRID) [PMID 35748872]; TRIM25 (BioGRID) [PMID 29117863].
SPIRE1 interacts with TRIM67 (BioGRID) [PMID 36215168]; YWHAB (IntAct/BioGRID) [PMID 28514442, 33961781]; YWHAE (BioGRID) [PMID 35271311]; YWHAG (IntAct/BioGRID) [PMID 28514442, 33961781]; YWHAH (IntAct/BioGRID) [PMID 28514442, 33961781, 36931259]; YWHAQ (IntAct/BioGRID) [PMID 17353931, 28514442, 33961781]; YWHAZ (IntAct/BioGRID) [PMID 28514442, 33961781, 35271311].